Organism: Schizosaccharomyces pombe
Source: Gene Ontology annotations
Aspect: biological process
Evidence codes: IBA biological aspect of ancestor

Genes annotated directly (2):
- air1 (TRAMP complex zinc knuckle subunit Air1): involved in, IBA
- rrp6 (exosome 3'-5' exoribonuclease subunit Rrp6): involved in, IBA

GO term: nuclear polyadenylation-dependent snoRNA catabolic process
The chemical reactions and pathways occurring in the nucleus and resulting in the breakdown of a small nucleolar RNA (snoRNA) molecule, initiated by the enzymatic addition of a sequence of adenylyl residues (polyadenylation) at the 3' end the target snoRNA.
Identifier: GO:0071036
Parent terms: is a sno(s)RNA catabolic process; is a nuclear RNA surveillance
